HHEX (hematopoietically expressed homeobox)
Homo sapiens, RegNetwork

Targets (13):
- EFEMP2 (EGF-like fibulin extracellular matrix protein 2)
- GATA2 (GATA binding protein 2)
- GATA6 (GATA binding protein 6)
- HNF4A (hepatocyte nuclear factor 4 alpha)
- JUN (Jun proto-oncogene, AP-1 transcription factor subunit)
- KRTAP4-12 (keratin associated protein 4-12)
- PDX1 (pancreatic and duodenal homeobox 1)
- PML (PML nuclear body scaffold)
- PSMA3 (proteasome 20S subunit alpha 3)
- SLC5A5 (solute carrier family 5 member 5)
- SOX10 (SRY-box transcription factor 10)
- SOX8 (SRY-box transcription factor 8)
- TLE1 (TLE family member 1, transcriptional corepressor)
